# alpha-actinin binding (GO:0051393)

Organism: Rattus norvegicus
Source: miEAA, GO Annotations indirect mature

microRNAs (3):
rno-miR-29b-3p, rno-miR-124-3p, rno-miR-27a-5p
